GO term: RNA 5'-cap (guanine-N7)-methylation
Species: Rattus norvegicus
Database: Gene Ontology annotations
Description: The process whereby a guanine in 5-cap is methylated at the N7 position of guanine.
Identifier: GO:0106005
Parent terms: is a RNA (guanine-N7)-methylation; part of 7-methylguanosine RNA capping
Aspect: biological process
Evidence codes: IEA electronic annotation

Genes annotated directly (2):
- Rnmt (RNA (guanine-7-) methyltransferase): involved in, IEA
- Ramac (RNA guanine-7 methyltransferase activating subunit): involved in, IEA
